Organism: Mus musculus (genes given as human orthologs)
Source: Harmonizome dataset MPO Gene-Phenotype Associations
Set type: phenotype
Association: gene-phenotype associations from phenotyping studies of knockout mice
Measurement: association by various assays depending on phenotype

Genes (10):
- GP5 (glycoprotein V platelet)
- TYRP1 (tyrosinase related protein 1)
- MITF (melanocyte inducing transcription factor)
- GDF15 (growth differentiation factor 15)
- ASGR1 (asialoglycoprotein receptor 1)
- PROS1 (protein S)
- HRG (histidine rich glycoprotein)
- GPX3 (glutathione peroxidase 3)
- NT5E (5'-nucleotidase ecto)
- PDLIM7 (PDZ and LIM domain 7)

Set: decreased bleeding time
less than the normal duration of blood flow after skin puncture; indicative of platelet and capillary function (Mammalian Phenotype Ontology, MP_0005607)
Link: http://www.informatics.jax.org/searches/Phat.cgi?id=MP:0005607
